increased histone H3-K9 methylation during G0
Schizosaccharomyces pombe, PomBase single-locus phenotype annotations

A cellular process phenotype in which trimethylation of lysine at position 9 of histone H3 occurs to a greater extent than normal during G0 phase.

Identifier: FYPO:0007467
Synonyms: increased histone H3 K9 methylation during G0; increased histone H3-K9 methylation during cell quiescence; increased histone H3-K9 methylation during quiescence; increased histone H3K9me during G0; increased histone lysine H3 K9 methylation during G0
Parent terms: is a abnormal histone H3-K9 methylation; is a abnormal histone modification during G0

Genes whose perturbation gives this phenotype (1):
- cbp1 (ARS-binding protein Cbp1): cbp1delta (deletion, Chromatin immunoprecipitation experiment) PMID:40132111
